Organism: Canis lupus familiaris
Source: Gene Ontology annotations
Aspect: cellular component
Evidence codes: IEA electronic annotation

Genes annotated directly (1):
- CALCR: part of, IEA

GO term: amylin receptor complex 1
A G protein-coupled receptor complex that serves as a receptor for amylin polypeptide (AMY) and consists of a calcitonin receptor (CTR/CALCR) and a receptor activity-modifying protein (RAMP) 1. Amylin receptor complex 1 (AMY1) also serves as a receptor for the calcitonin related peptide (CGRP) and adrenomedullin (AM/ADM).
Identifier: GO:0150056
Synonyms: AMY1 complex
Parent terms: is a amylin receptor complex
